Pseudomonas phage 201phi2-1: curated Gene Ontology annotations
Source: UniProt-GOA
Evidence codes: EXP inferred from experiment; IDA direct assay; IMP mutant phenotype; IPI physical interaction

host cell cytoplasm (cellular component, GO:0030430)
- 201phi2-1p059 (Phage tubulin-like protein): located in, IDA PMID:28082593; located in, EXP PMID:22726436; located in, EXP PMID:25429514
- 201phi2-1p105 (Chimallin): located in, EXP PMID:28082593; located in, EXP PMID:35922510; located in, EXP PMID:28813669

GTPase activity (molecular function, GO:0003924)
- 201phi2-1p059: enables, EXP PMID:22726436

identical protein binding (molecular function, GO:0042802)
- 201phi2-1p059: enables, IPI with UniProtKB:B3FK34 PMID:24631461

positive regulation of viral life cycle (biological process, GO:1903902)
- 201phi2-1p059: acts upstream of or within positive effect, IMP PMID:22726436
